# MP_ABNORMAL_INDUCED_CELL_DEATH

Organism: Mus musculus
Source: MSigDB 2026.2.Mm, Mammalian Phenotype Ontology

anomaly in the response to an agent that induces cessation of function at the cellular level

Members (211):
Abraxas1, Abraxas2, Adar, Akt1, Aktip, Alkbh7, Ang, Antxr1, Antxr2, Apaf1, Apbb1, Apex1, Apex2, Appl1, Atf6, Atf6b, Atm, Atmin, Atr, Bad, Bard1, Bbc3, Brca1, Brca2, Brip1,
Casp12, Casp3, Casp9, Ccng1, Cd44, Cdc25a, Cdkn1a, Cebpb, Chd2, Chek2, Cnpy2, Cops6, Cradd, Crebbp, Csnk1g2, Cth, Cul9, Cycs, Cyren, Dab2ip, Dapk1, Dclre1c, Ddb2, Ddias, Ddx39b,
Dino, Dipk1c, Dph1, Dusp6, Eef1a2, Eef2, Eef2k, Eif2ak2, Elavl1, Endog, Ercc2, Ercc3, Ercc4, Ercc6, Ercc8, Ero1a, Erp29, Fadd, Faf1, Fan1, Fanca, Fancc, Fancd2, Fanci, Fancm,
Fen1, Glipr1, Glrx, Gpx1, H1f2, Hells, Hint1, Hipk1, Hipk2, Hmgn1, Hsf1, Hspa1a, Hspa1b, Ift122, Immt, Ing1, Ip6k2, Irf3, Itprip, Ivns1abp, Jun, Jund, Lig4, Macroh2a1, Map2k6,
Map3k5, Mbd4, Mc1r, Mcm8, Mcm9, Mcph1, Mdc1, Mdm2, Mdm4, Mlh1, Mlkl, Mre11a, Mta1, Mtf1, Mus81, Mxd3, Nbn, Nhej1, Ninj1, Noa1, Nrbf2, Oma1, Pacc1, Parp14, Parp2,
Pawr, Paxip1, Per2, Perp, Pink1, Pmaip1, Pml, Pnp, Polb, Pole4, Polk, Ppif, Prap1, Prkdc, Prkn, Ptgs1, Ptpn6, Rad50, Rad51, Rad51d, Rad54b, Rad54l, Rad9b, Raf1, Rasa1,
Rchy1, Rfwd3, Rif1, Ripk1, Ripk3, Rnf126, Rnf168, Rnf7, Rnf8, Ro60, Scai, Setd7, Sgo1, Shc1, Sirt1, Sirt6, Sirt7, Slx1b, Slx4, Smc1a, Smug1, Sod2, Spindoc, Spout1, Spp1,
Stat1, Stat6, Stc2, Stk38, Swap70, Tigar, Tmtc4, Tmub1, Tnfrsf10b, Tnfrsf1a, Tpt1, Tradd, Traf1, Traf2, Trim27, Trp53, Trp53bp1, Trp63, Trp73, Tsnax, Tyr, Uimc1, Ung, Usp4, Usp47,
Vasn, Vcpip1, Wee1, Xiap, Xpa, Xpc, Xrcc2, Xrcc4, Xrcc5, Xrcc6, Zfp768

Exact source: MP:0008942
